Gene set: 19996289-Table3
Species: Homo sapiens
Database: Harmonizome dataset GeneSigDB Published Gene Signatures
Study: PMID:19996289
Link: http://genesigdb.org/genesigdb/signaturedetail.jsp?signatureId=19996289-Table3
Set type: PubMedID
Association: gene-PubMedID associations by PubMedID of publication reporting gene signature
Measurement: association by data aggregation

Genes (20):
- HJURP (Holliday junction recognition protein)
- TTK (TTK protein kinase)
- TPX2 (TPX2 microtubule nucleation factor)
- NCAPG (non-SMC condensin I complex subunit G)
- SKA1 (spindle and kinetochore associated complex subunit 1)
- MELK (maternal embryonic leucine zipper kinase)
- CDCA5 (cell division cycle associated 5)
- KIF23 (kinesin family member 23)
- CCNA2 (cyclin A2)
- AURKA (aurora kinase A)
- CCNB2 (cyclin B2)
- KIF15 (kinesin family member 15)
- ORC1 (origin recognition complex subunit 1)
- CDK1 (cyclin dependent kinase 1)
- CEP55 (centrosomal protein 55)
- CDCA2 (cell division cycle associated 2)
- DTL (denticleless E3 ubiquitin protein ligase adapter)
- ATAD2 (ATPase family AAA domain containing 2)
- TOP2A (DNA topoisomerase II alpha)
- PLK4 (polo like kinase 4)
